Cerebral atrophy
Homo sapiens, Enrichr library DisGeNET

Set type: genes associated with a disease
Resource: https://www.disgenet.org

Genes (336):
RAB23, SEPSECS, NEXMIF, MAN2B1, PSEN2, PTPN23, SLC35A2, TTC19, POMT2, RAP1A, ZNHIT3, HTT, PIGN, RNASEH2A, POLR3A, PYCR2, CHMP2B, KRAS, GABRD, MT-TQ, RNASEH2B, GUF1, ACD, SPG7, ST7-AS2,
NANP, FBXL4, TMEM70, AP1S2, FRRS1L, HRAS, POLR3B, FTO, MT-ND4, NADK2, WDR73, AP4M1, TYROBP, BIN1, FGFR3, VPS13C, SLC25A15, DYRK1A, DNAJC6, TOE1, GBA2, MBTPS2, CLN3, MOCS2, DHFR,
COG4, GRN, PIGG, PEDS1-UBE2V1, TRAPPC9, MPO, AARS1, ST7, ATP8A2, MOGS, FOXG1, LAMC2, PSEN1, KIF5B, SLC1A4, HLA-DRB1, SLC33A1, HSD17B10, RAB3GAP1, CTDP1, CASK, ATN1, NAGA, TINF2, ERCC1,
MT-TW, PEDS1, KIF1A, ERCC5, RTEL1, MPDU1, TNF, SPG11, SYNJ1, ALDH2, ALG13, NAXE, ATRX, GLUD2, PLP1, GBA1, TBC1D20, HTRA2, PCCB, KDM6A, PAFAH1B1, WDR45, BACE1, CTSD, TUBGCP6,
HLA-DMA, CEACAM1, MT-CO3, PICALM, GLUL, TBK1, TCTN3, MFSD8, HIC1, MT-ND5, ATXN3, SLC35C1, KIDINS220, CLPB, PCLO, TRMT5, RMND1, DPYD, GRID2, KCNAB2, TPP1, AUH, MT-TH, APP, GRM7,
ALG3, SLC25A22, KCNT1, NFIX, PRDM16, GM2A, CLN6, CLU, PTHLH, TMPRSS4, SMG9, SPECC1L, TANGO2, PARN, AMPD2, CD14, DNM1L, ABCA8, MTRR, AKR1A1, ERCC8, SPTAN1, DMPK, SUMF1, FARS2,
MMADHC, ALS2, ASXL1, SKI, SERPINI1, FGFR1, MARS2, ZNF335, UBA5, SUCLA2, PCCA, TWNK, UBE2V1, ZNF569, GABBR2, GLYCTK, ADSL, IGFBP2, PLK4, TK2, APOE, MT-ND6, TOMM40, IBA57, IFNB1,
ACY1, BSCL2, FMR1, PPT1, CLP1, DKC1, PGAP1, TERT, ACE, MT-TS1, SLC39A4, SQSTM1, MT-CO2, ABCA7, MAPT, HNF1B, SUCLG1, B3GLCT, CYP27A1, DNMT1, ZNF629, NUS1, CLN5, GNAQ, MT-TF,
AVP, QARS, HEPACAM, PIGT, VCP, AGA, SCN1A, MT-TS2, GJC2, ERCC6, PDHA1, CTNS, SLC1A2, NTNG1, MT-TL1, GLB1, KLHL7, TUBGCP4, PQBP1, MT-CO1, BRAF, YWHAE, COQ9, TECPR2, UBE3A,
CARS2, MIR424, KANK1, ASPA, HNRNPA2B1, EXOSC3, TARDBP, SLC9A6, DGUOK, ROGDI, HECW2, TBCK, HNRNPA1, RERE, UCHL1, BCS1L, ZNF763, STAMBP, ALG1, SLC12A5, RAP1B, ABCC9, DRD2, TREM2, KMT2D,
PDXP, YME1L1, CLN8, FADD, NAA10, C9orf72, HACE1, ADK, SNX14, MT-ND1, RARS2, KIF7, ADH1B, ACO2, TREX1, PIGL, AP4E1, MOCS1, MMACHC, MECP2, ATXN1, POGZ, KCNMB2, ITPA, ZNF436,
NOTCH3, RAB18, TMCO1, MUC1, DOLK, PUS3, PLA2G6, EXOSC8, VPS13A, ERCC2, WWOX, BICD2, RNF125, VPS53, DARS2, SORL1, LYRM7, NINL, ARX, SERAC1, WFS1, RAB3GAP2, COL18A1, IFIH1, ZNF592,
GNAO1, RNF216, DNAJC3, STXBP1, CAMTA1, OCLN, SLC17A5, TMEM106B, BCAP31, PEX7, PRDX5, MVK, BDNF, CDKL5, AGPS, PIGA, RREB1, PCK1, CSF2, FUCA1, HFE, MTR, FH, AP3D1, PPP2R2B,
SETBP1, NACC1, FBLN1, ATP6AP2, SYP, PEX19, SLC2A3, PUF60, LTA, ATP13A2, ZNF253
